100 gene most correlated to LDLRAD4 based on ARCHS4 co-expression
Homo sapiens, Enrichr library COVID-19 Related Gene Sets 2021

Set type: gene sets from coronavirus studies: infection signatures, host interactors and screen hits
Resource: https://maayanlab.cloud/covid19/

Genes (80):
- ARHGAP27 (Rho GTPase activating protein 27)
- LGMN (legumain)
- COL27A1 (collagen type XXVII alpha 1 chain)
- KCNAB1 (potassium voltage-gated channel subfamily A regulatory beta subunit 1)
- ENTREP2 (endosomal transmembrane epsin interactor 2)
- COL10A1 (collagen type X alpha 1 chain)
- MAP3K5 (mitogen-activated protein kinase kinase kinase 5)
- TMEM119 (transmembrane protein 119)
- HSPA1B (heat shock protein family A (Hsp70) member 1B)
- RPS6KA5 (ribosomal protein S6 kinase A5)
- SELPLG (selectin P ligand)
- FEZF2 (FEZ family zinc finger 2)
- VSIR (V-set immunoregulatory receptor)
- EEIG2 (EEIG family member 2)
- SPARC (secreted protein acidic and cysteine rich)
- RTL1 (retrotransposon Gag like 1)
- TNPO2 (transportin 2)
- NUAK1 (NUAK family kinase 1)
- C1QA (complement C1q A chain)
- TGFBR2 (transforming growth factor beta receptor 2)
- CX3CR1 (C-X3-C motif chemokine receptor 1)
- OLFML3 (olfactomedin like 3)
- P2RY12 (purinergic receptor P2Y12)
- SIRPA (signal regulatory protein alpha)
- PLXDC2 (plexin domain containing 2)
- MSL2 (MSL complex subunit 2)
- PREX1 (phosphatidylinositol-3,4,5-trisphosphate dependent Rac exchange factor 1)
- RHOB (ras homolog family member B)
- SYNJ2 (synaptojanin 2)
- DPP8 (dipeptidyl peptidase 8)
- PCOLCE2 (procollagen C-endopeptidase enhancer 2)
- ARFGEF3 (ARFGEF family member 3)
- HEXB (hexosaminidase subunit beta)
- TMEM144 (transmembrane protein 144)
- IL10RA (interleukin 10 receptor subunit alpha)
- IL6ST (interleukin 6 cytokine family signal transducer)
- NFATC1 (nuclear factor of activated T cells 1)
- PPAN (peter pan homolog)
- P2RY13 (purinergic receptor P2Y13)
- RNF225 (ring finger protein 225)
- IER5 (immediate early response 5)
- EIF4A2 (eukaryotic translation initiation factor 4A2)
- DYRK2 (dual specificity tyrosine phosphorylation regulated kinase 2)
- PMEPA1 (prostate transmembrane protein, androgen induced 1)
- PDE3B (phosphodiesterase 3B)
- DGKZ (diacylglycerol kinase zeta)
- RHOH (ras homolog family member H)
- C1QC (complement C1q C chain)
- NT5E (5'-nucleotidase ecto)
- PITPNM2 (phosphatidylinositol transfer protein membrane associated 2)
- ABCA9 (ATP binding cassette subfamily A member 9)
- LPCAT4 (lysophosphatidylcholine acyltransferase 4)
- CABLES1 (Cdk5 and Abl enzyme substrate 1)
- CHAD (chondroadherin)
- CSF1R (colony stimulating factor 1 receptor)
- ARSB (arylsulfatase B)
- NRIP1 (nuclear receptor interacting protein 1)
- DGKI (diacylglycerol kinase iota)
- PELI3 (pellino E3 ubiquitin protein ligase family member 3)
- WDR1 (WD repeat domain 1)
- KCTD12 (potassium channel tetramerization domain containing 12)
- TGFBR1 (transforming growth factor beta receptor 1)
- EIF5A2 (eukaryotic translation initiation factor 5A2)
- SLC12A6 (solute carrier family 12 member 6)
- NFATC2 (nuclear factor of activated T cells 2)
- LCK (LCK proto-oncogene, Src family tyrosine kinase)
- HIVEP2 (HIVEP zinc finger 2)
- TPBGL (trophoblast glycoprotein like)
- PDGFB (platelet derived growth factor subunit B)
- TREM2 (triggering receptor expressed on myeloid cells 2)
- CYB5R2 (cytochrome b5 reductase 2)
- CTSS (cathepsin S)
- PAG1 (phosphoprotein membrane anchor with glycosphingolipid microdomains 1)
- ATXN1 (ataxin 1)
- ITGB5 (integrin subunit beta 5)
- LNPEP (leucyl and cystinyl aminopeptidase)
- SMAP2 (small ArfGAP2)
- GPR34 (G protein-coupled receptor 34)
- CD3E (CD3 epsilon subunit of T-cell receptor complex)
- SRGAP2 (SLIT-ROBO Rho GTPase activating protein 2)
